Organism: Mus musculus
Source: miEAA, miRPathDB GO Molecular function mature

microRNAs (1):
mmu-miR-1905

microRNA set: serine-type peptidase activity
